Organism: Homo sapiens
Source: Harmonizome dataset DisGeNET Gene-Disease Associations
Set type: disease
Association: gene-disease associations curated from genetic association studies
Measurement: genetic association by data aggregation from genome-wide association and other genetic association studies

Genes (10):
- ACTB (actin beta)
- CCN2 (cellular communication network factor 2)
- CHMP4B (charged multivesicular body protein 4B)
- CNP (2',3'-cyclic nucleotide 3' phosphodiesterase)
- MMP9 (matrix metallopeptidase 9)
- OPA3 (outer mitochondrial membrane lipid metabolism regulator OPA3)
- PAX6 (paired box 6)
- PRDX6 (peroxiredoxin 6)
- TGFB1 (transforming growth factor beta 1)
- TNC (tenascin C)

Set: Anterior Subcapsular Cataract
Link: https://www.disgenet.org/browser/0/1/0/C1112768
